calcium-dependent activation of synaptic vesicle fusion
Canis lupus familiaris, Gene Ontology annotations

The regulatory process by which increased cytosolic calcium levels lead to the the fusion of synaptic vesicles with the presynaptic active zone membrane by bringing primed synaptic vesicle membrane into contact with membrane presynaptic active zone membrane.

Identifier: GO:0099502
Parent terms: is a positive regulation of synaptic vesicle fusion to presynaptic active zone membrane; part of synaptic vesicle exocytosis
Aspect: biological process
Evidence codes: IBA biological aspect of ancestor; IEA electronic annotation

Genes annotated directly (1):
- DOC2B (double C2 domain beta): involved in, IBA; IEA

Genes annotated directly: involved in, IBA (7):
A0A8I3NAH0, RPH3A, SYT11, SYT13, SYT2, SYT4, SYT8
